filamin binding
Rattus norvegicus, Gene Ontology annotations

Binding to a filamin, any member of a family of high molecular mass cytoskeletal proteins that crosslink actin filaments to form networks and stress fibers. Filamins contain an amino-terminal alpha-actinin-like actin binding domain, which is followed by a rod-domain composed of 4 to 24 100-residue repetitive segments including a carboxy-terminal dimerization domain.

Identifier: GO:0031005
Synonyms: filamin C binding; filamin-B binding
Parent terms: is a cytoskeletal protein binding
Aspect: molecular function
Evidence codes: IBA biological aspect of ancestor; IEA electronic annotation; IPI physical interaction; ISO sequence orthology; ISS sequence or structural similarity

Genes annotated directly (7):
- Dpysl3 (dihydropyrimidinase-like 3): enables, IEA; ISO
- Micall2 (MICAL-like 2): enables, ISS; ISO
- Nebl (nebulette): enables, IEA; ISO
- Pdlim2 (PDZ and LIM domain 2): enables, IPI with Flna PMID:15505042
- Rflna (refilin A): enables, IEA; ISO
- Rflnb (refilin B): enables, IEA; IBA; ISO
- Smad4 (SMAD family member 4): enables, IPI with Flna PMID:20167606

Genes annotated directly: enables, ISO (8):
- Tmem67 (transmembrane protein 67)
- Fblim1 (filamin binding LIM protein 1)
- Dpysl4 (dihydropyrimidinase-like 4)
- Hspb7 (heat shock protein family B (small) member 7)
- Ceacam1 (CEA cell adhesion molecule 1)
- Crmp1 (collapsin response mediator protein 1)
- Hnrnpl (heterogeneous nuclear ribonucleoprotein L)
- Synpo2 (synaptopodin 2)
